Organism: Homo sapiens
Source: Enrichr library DisGeNET
Set type: genes associated with a disease
Resource: https://www.disgenet.org

Genes (46):
- VEGFA (vascular endothelial growth factor A)
- HPP1
- SLCO6A1 (solute carrier organic anion transporter family member 6A1)
- EGFR (epidermal growth factor receptor)
- ALOX5 (arachidonate 5-lipoxygenase)
- ODC1 (ornithine decarboxylase 1)
- TP53 (tumor protein p53)
- PPARG (peroxisome proliferator activated receptor gamma)
- AKT1 (AKT serine/threonine kinase 1)
- PTTG1 (PTTG1 regulator of sister chromatid separation, securin)
- FJX1 (four-jointed box kinase 1)
- MLH1 (mutL homolog 1)
- GUCA2B (guanylate cyclase activator 2B)
- FAP (fibroblast activation protein alpha)
- TERT (telomerase reverse transcriptase)
- RUNX3 (RUNX family transcription factor 3)
- CDX2 (caudal type homeobox 2)
- BRCA1 (BRCA1 DNA repair associated)
- GSTK1 (glutathione S-transferase kappa 1)
- BRAF (B-Raf proto-oncogene, serine/threonine kinase)
- APC (APC regulator of Wnt signaling pathway)
- PMS2 (PMS1 homolog 2, mismatch repair system component)
- CTNNB1 (catenin beta 1)
- IGFBP2 (insulin like growth factor binding protein 2)
- PHGDH (phosphoglycerate dehydrogenase)
- MGMT (O-6-methylguanine-DNA methyltransferase)
- PER2 (period circadian regulator 2)
- IGF1 (insulin like growth factor 1)
- PTK2B (protein tyrosine kinase 2 beta)
- GH1 (growth hormone 1)
- KRAS (KRas proto-oncogene, GTPase)
- TET1 (tet methylcytosine dioxygenase 1)
- CXCR4 (C-X-C motif chemokine receptor 4)
- NOS2 (nitric oxide synthase 2)
- ILK (integrin linked kinase)
- TRPM7 (transient receptor potential cation channel subfamily M member 7)
- KCNH2 (potassium voltage-gated channel subfamily H member 2)
- ACKR3 (atypical chemokine receptor 3)
- ABI1 (abl interactor 1)
- VDR (vitamin D receptor)
- DKK1 (dickkopf Wnt signaling pathway inhibitor 1)
- DCN (decorin)
- EGF (epidermal growth factor)
- MUTYH (mutY DNA glycosylase)
- MIR182 (microRNA 182)
- GUCA2A (guanylate cyclase activator 2A)

Gene set: Colonic Polyps
